# Tietz syndrome

Organism: Mus musculus
Source: Alliance of Genome Resources disease annotations
Evidence codes: IEA electronic annotation; TAS traceable author statement

A syndrome that is characterized by congenital profound bilateral sensorineural hearing loss and generalized albino-like hypopigmentation of skin, eyes and hair that has material basis in mutation in the MITF gene on chromosome 3p13.

Associated genes (1):
- Mitf (melanogenesis associated transcription factor): implicated, TAS (Mitf<Rorp>) PMID:11929848; TAS (Mitf<mi-x>); TAS (Mitf<mi-enu122>) PMID:9501313; 6 more | implicated via orthology, IEA based on MITF (Hsa)

Identifier: DOID:0090002
Synonyms: albinism and complete nerve deafness; albinism-deafness of Tietz; hypopigmentation-deafness of Tietz; TADS; Tietz albinism-deafness syndrome
Parent terms: is a oculocutaneous albinism; is a autosomal dominant disease; is a syndrome; is a Deafness
